Organism: Mus musculus
Source: MSigDB 2026.2.Mm, GO biological process

Members (118):
- Adar (adenosine deaminase, RNA-specific)
- Arg1 (arginase, liver)
- Cactin (cactin, spliceosome C complex subunit)
- Cdc37 (cell division cycle 37)
- Ciita (class II transactivator)
- Cnot7 (CCR4-NOT transcription complex, subunit 7)
- Cr2 (complement receptor 2)
- Cul3 (cullin 3)
- Cul4a (cullin 4A)
- Dcst1 (DC-STAMP domain containing 1)
- Ddb1 (damage specific DNA binding protein 1)
- Dnaja3 (DnaJ heat shock protein family (Hsp40) member A3)
- Eif4e2 (eukaryotic translation initiation factor 4E member 2)
- Epg5 (ectopic P-granules 5 autophagy tethering factor)
- Fadd (Fas associated via death domain)
- Gigyf2 (GRB10 interacting GYF protein 2)
- Gm13271 (predicted gene 13271)
- Gm13275 (predicted gene 13275)
- Gm13276 (predicted gene 13276)
- Gm13283 (predicted gene 13283)
- Gpr108 (G protein-coupled receptor 108)
- Hdac4 (histone deacetylase 4)
- Hpx (hemopexin)
- Ifih1 (interferon induced with helicase C domain 1)
- Ifitm1 (interferon induced transmembrane protein 1)
- Ifitm2 (interferon induced transmembrane protein 2)
- Ifitm3 (interferon induced transmembrane protein 3)
- Ifitm6 (interferon induced transmembrane protein 6)
- Ifitm7 (interferon induced transmembrane protein 7)
- Ifna1 (interferon alpha 1)
- Ifna11 (interferon alpha 11)
- Ifna12 (interferon alpha 12)
- Ifna13 (interferon alpha 13)
- Ifna14 (interferon alpha 14)
- Ifna15 (interferon alpha 15)
- Ifna16 (interferon alpha 16)
- Ifna2 (interferon alpha 2)
- Ifna4 (interferon alpha 4)
- Ifna5 (interferon alpha 5)
- Ifna6 (interferon alpha 6)
- Ifna7 (interferon alpha 7)
- Ifna9 (interferon alpha 9)
- Ifnab (interferon alpha B)
- Ifnar1 (interferon (alpha and beta) receptor 1)
- Ifnar2 (interferon (alpha and beta) receptor 2)
- Ifnb1 (interferon beta 1, fibroblast)
- Ifne (interferon epsilon)
- Ifng (interferon gamma)
- Ifngr1 (interferon gamma receptor 1)
- Ifngr2 (interferon gamma receptor 2)
- Ifnk (interferon kappa)
- Igtp (interferon gamma induced GTPase)
- Ikbke (inhibitor of kappaB kinase epsilon)
- Irak1 (interleukin-1 receptor-associated kinase 1)
- Irf1 (interferon regulatory factor 1)
- Irf3 (interferon regulatory factor 3)
- Irf7 (interferon regulatory factor 7)
- Irgm1 (immunity-related GTPase family M member 1)
- Irgm2 (immunity-related GTPase family M member 2)
- Isg15 (ISG15 ubiquitin-like modifier)
- Jak1 (Janus kinase 1)
- Jak2 (Janus kinase 2)
- Jmjd8 (jumonji domain containing 8)
- Lsm14a (LSM14A mRNA processing body assembly factor)
- Mavs (mitochondrial antiviral signaling protein)
- Med1 (mediator complex subunit 1)
- Mettl3 (methyltransferase 3, N6-adenosine-methyltransferase complex catalytic subunit)
- Mmp12 (matrix metallopeptidase 12)
- Morc3 (microrchidia 3)
- Mul1 (mitochondrial ubiquitin ligase activator of NFKB 1)
- Myd88 (myeloid differentiation primary response gene 88)
- Nlrc5 (NLR family, CARD domain containing 5)
- Oas1a (2'-5' oligoadenylate synthetase 1A)
- Oas1c (2'-5' oligoadenylate synthetase 1C)
- Oas1d (2'-5' oligoadenylate synthetase 1D)
- Oas1e (2'-5' oligoadenylate synthetase 1E)
- Oas1f (2'-5' oligoadenylate synthetase 1F)
- Oas1h (2'-5' oligoadenylate synthetase 1H)
- Oas2 (2'-5' oligoadenylate synthetase 2)
- Oas3 (2'-5' oligoadenylate synthetase 3)
- Oasl1 (2'-5' oligoadenylate synthetase-like 1)
- Oasl2 (2'-5' oligoadenylate synthetase-like 2)
- Otop1 (otopetrin 1)
- Parp14 (poly (ADP-ribose) polymerase family, member 14)
- Parp9 (poly (ADP-ribose) polymerase family, member 9)
- Pik3c3 (phosphatidylinositol 3-kinase catalytic subunit type 3)
- Pparg (peroxisome proliferator activated receptor gamma)
- Ptpn2 (protein tyrosine phosphatase, non-receptor type 2)
- Rbm47 (RNA binding motif protein 47)
- Rbx1 (ring-box 1)
- Rnf185 (ring finger protein 185)
- Rnf220 (ring finger protein 220)
- Samhd1 (SAM domain and HD domain, 1)
- Sin3a (SIN3 transcription regulator family member A)
- Smim30 (small integral membrane protein 30)
- Stat1 (signal transducer and activator of transcription 1)
- Stat2 (signal transducer and activator of transcription 2)
- Sting1 (stimulator of interferon response cGAMP interactor 1)
- Tbk1 (TANK-binding kinase 1)
- Trex1 (three prime repair exonuclease 1)
- Trim41 (tripartite motif-containing 41)
- Trim56 (tripartite motif-containing 56)
- Trim6 (tripartite motif-containing 6)
- Trim65 (tripartite motif-containing 65)
- Trp53 (transformation related protein 53)
- Ttll12 (tubulin tyrosine ligase-like family, member 12)
- Txk (TXK tyrosine kinase)
- Tyk2 (tyrosine kinase 2)
- Ube2k (ubiquitin-conjugating enzyme E2K)
- Ubr4 (ubiquitin protein ligase E3 component n-recognin 4)
- Usp18 (ubiquitin specific peptidase 18)
- Usp27x (ubiquitin specific peptidase 27, X chromosome)
- Usp29 (ubiquitin specific peptidase 29)
- Wnt5a (WNT family member 5A)
- Ythdf2 (YTH N6-methyladenosine RNA binding protein 2)
- Ythdf3 (YTH N6-methyladenosine RNA binding protein 3)
- Zbp1 (Z-DNA binding protein 1)
- Zswim8 (zinc finger SWIM-type containing 8)

Gene list: GOBP_INTERFERON_MEDIATED_SIGNALING_PATHWAY
interferon-mediated signaling pathway
Exact source: GO:0140888
